striated muscle contraction involved in embryonic body morphogenesis
Caenorhabditis elegans, Gene Ontology annotations

The process in which force is generated within striated embryonic muscle tissue, resulting in a contraction of the muscle that contributes to the formation of an embryo's characteristic body morphology.

Identifier: GO:0061199
Parent terms: is a striated muscle contraction; part of embryonic body morphogenesis
Aspect: biological process
Evidence codes: IMP mutant phenotype

Genes annotated directly (1):
- ccb-1 (Guanylate kinase/L-type calcium channel beta subunit domain-containing protein): involved in, IMP PMID:21878625
